reelin-mediated signaling pathway
Rattus norvegicus, Gene Ontology annotations

The series of molecular signals initiated by the binding of reelin (a secreted glycoprotein) to a receptor on the surface of a target cell, and ending with the regulation of a downstream cellular process, e.g. transcription.

Identifier: GO:0038026
Synonyms: reeler-mediated signaling pathway; reelin-mediated signal transduction pathway; reelin-mediated signalling pathway
Parent terms: is a cell surface receptor signaling pathway
Aspect: biological process
Evidence codes: IEA electronic annotation; ISO sequence orthology; ISS sequence or structural similarity

Genes annotated directly (8):
- Fyn (FYN proto-oncogene, Src family tyrosine kinase): involved in, ISS; IEA; ISO
- Rnf7 (ring finger protein 7): acts upstream of negative effect, ISO
- Pafah1b1 (platelet-activating factor acetylhydrolase 1b, regulatory subunit 1): involved in, ISS; IEA; ISO
- Reln (reelin): involved in, ISS; ISO
- Lrp8 (LDL receptor related protein 8): involved in, ISO
- Dab1 (DAB adaptor protein 1): involved in, ISO
- Cul5 (cullin 5): acts upstream of negative effect, ISS; ISO
- Vldlr (very low density lipoprotein receptor): involved in, ISO

Genes annotated directly: acts upstream of or within, ISO (4):
- Crkl (CRK like proto-oncogene, adaptor protein)
- Fkrp (fukutin related protein)
- Stat5a (signal transducer and activator of transcription 5A)
- Crk (CRK proto-oncogene, adaptor protein)
